# MyTH4 domain

Organism: Homo sapiens
Source: Enrichr library InterPro Domains 2019
Set type: genes whose proteins contain a domain or belong to a family
Resource: https://www.ebi.ac.uk/interpro/

Genes (9):
PLEKHH3, MYO15A, MYO15B, ARHGAP39, MYO7B, MYO10, PLEKHH2, MYO7A, PLEKHH1
